positive regulation of defense response
Bos taurus, Gene Ontology annotations

Any process that activates or increases the frequency, rate or extent of a defense response.

Identifier: GO:0031349
Synonyms: up regulation of defense response; up-regulation of defense response; upregulation of defense response
Parent terms: is a regulation of defense response; is a positive regulation of response to stimulus
Regulates: positively regulates defense response
Child terms with annotated genes: positive regulation of antimicrobial humoral response (3); positive regulation of innate immune response (171); positive regulation of inflammatory response (77); positive regulation of defense response to bacterium (7); positive regulation of xenophagy (3); positive regulation of behavioral fear response (4)
Aspect: biological process
Evidence codes: IEA electronic annotation

Genes annotated directly (1):
- NFKBIZ (NFKB inhibitor zeta): involved in, IEA

Further genes annotated to more specific terms (244):
PIKFYVE, WNT5A, MARK4, DDX41, CASP4, CD81, TLR3, ZDHHC1, NLRP3, MAVS, HMGB1, EGFR, IRF3, KLRD1, GRP, NR1H4, DHX58, CHADL, RBM14, IL13, TLR10, SLC46A2, NEK7, PLCG2, TLR6,
CD36, NLRC4, KLRC1, S100A14, PGC, CD47, MAPK13, PBX2, HERC5, POLR3C, CASP1, NR1H3, TICAM1, ZP3, A0AAA9SGW7, FADD, RASGRP4, SLC15A4, XRCC6, IL18, IKBKE, FEM1A, SLC19A1, MBL2, PYCARD,
IL17A, TLR9, OR6A2, TXK, LYN, NAGK, MAPKAPK3, IRAK4, KAT2A, IL1B, HSP90B1, IL12B, PARP9, NECTIN2, FABP4, INAVA, RBM47, STAT3, STAT5A, ZCCHC3, CD274, NLRP1, LBP, RAB11FIP2, NMI,
TASL, TBK1, NOD1, OTULIN, IRAK1, PTGS2, TRIM56, BTK, CLNK, RASGRP1, RELA, HEXIM1, IL33R, RNF144A, VAMP8, CASP3, IFI35, SETD4, NAPEPLD, ZBP1, LAMP1, ETS1, MATR3, TRIM6, PUM2,
NLRC5, CPT1A, TLR5, TREM2, IL17RA, SNCA, MARCHF5, CEBPB, CLOCK, IL21, IRF7, DEFB114, TRAF3IP3, CCDC134, HYAL2, GPR4, TRIM69, RNF31, S100A9, CCN4, PUM1, HMGB2, ZC3HAV1, LOC513869, EMILIN2,
XRCC5, BRCC3, RIPK2, CCL3, CD226, MEF2C, MUL1, TNFSF11, AKIRIN2, SLC15A3, NOD2, LOC101905403, PLSCR2, ZNFX1, POLR3D, TRIM62, ALPK1, TGFB1, TLR2, TNFRSF1A, TLR8, LDLR, PRKCE, CYBA, TIFA,
TYROBP, NKG7, EMILIN1, UNC93B1, ZNRF1, CD14, TRAF6, OSM, PQBP1, ABCC1, TIRAP, EREG, HAVCR2, TNIP2, LATS1, RNF34, PPP2CA, MFHAS1, CLEC7A, GZMK, S100A8, PDE2A, GRPR, CAMK2N1, MMP8,
PARK7, LOC100848575, SFPQ, ZDHHC4, ADCY7, LRSAM1, HSP90AA1, PTPN22, USP50, MMRN2, RNF220, DUOX1, TRADD, MMP12, CEBPA, MYO1F, RNF135, ZDHHC5, AP1G1, TRIM15, LACC1, PRKD1, CASP6, RNF39, ANKRD17,
TLR7, IRF5, TTC1, MAPKAPK2, LY96, IL6, MAPK3, GSDMD, TRIM3, IFNG, ECSIT, KLRK1, RSAD2, IFIH1, F2RL1, STING1, CGAS, CASR, TICAM2, RTN4, WDFY1, POLR3F, IFI16, TNF, TRAF2,
TRIM41, SYK, TIFAB, LATS2, DRD2, TRIM10, GRN, CCL5, ZDHHC9, MYD88, SIN3A, MAP3K8, TNFRSF11A, PLA2G3, ACOD1, STAT5B, RIPK1, NKG2C, TLR4
